Organism: Mus musculus
Source: Alliance of Genome Resources disease annotations
Evidence codes: IEA electronic annotation

Associated genes (1):
- Rnf31 (ring finger protein 31): implicated via orthology, IEA based on RNF31 (Hsa)

Disease: immunodeficiency 115
A primary immunodeficiency disease that is characterized by the onset of symptoms of immune dysregulation in early infancy and that has material basis in homozygous or compound heterozygous mutation in the RNF31 gene on chromosome 14q11.
Identifier: DOID:0061081
Synonyms: IMD115; immunodeficiency 115 with autoinflammation
Parent terms: is a autosomal recessive disease; is a Hereditary Autoinflammatory Diseases
